hair cuticle
Mus musculus, Alliance of Genome Resources curated wild-type expression

Identifier: EMAPA:35388
Parent terms: part of hair
Aspect: anatomical structure

Genes expressed here (4):
- Sox21 (SRY (sex determining region Y)-box 21): (TS28, immunohistochemistry) PMID:19470461; (TS28, knock-in reporter) PMID:19470461
- Krt32 (keratin 32): (TS28, immunohistochemistry) PMID:19470461
- Krt82 (keratin 82): (TS28, immunohistochemistry) PMID:19470461
- Krt31 (keratin 31): (TS28, immunohistochemistry) PMID:19470461
